Organism: Danio rerio
Source: FishEnrichr library GO Biological Process GeneRIF
Set type: genes linked to the term through PubMed papers that mention both

Genes (12):
- canx (calnexin)
- cxcl12a (C-X-C motif chemokine ligand 12a)
- cxcr4b (C-X-C motif chemokine receptor 4b)
- dusp6 (dual specificity phosphatase 6)
- fgf10a (fibroblast growth factor 10a)
- fgf3 (fibroblast growth factor 3)
- hdac1 (histone deacetylase 1)
- lef1 (lymphoid enhancer binding factor 1)
- prnpa (prion protein a (Kanno blood group))
- smad5 (SMAD family member 5)
- snai1b (snail family zinc finger 1b)
- tgfb1a (transforming growth factor, beta 1a)

Set: posterior lateral line neuromast primordium migration (GO:0048920)
